Organism: Arabidopsis thaliana
Source: AGRIS AtRegNet (part 2 of 4)

DAP-seq targets, PMID 27203113, continued:
AT2G18876, AT2G18890, AT2G19010, AT2G19050, AT2G19060, AT2G19090, AT2G19100, AT2G19120, AT2G19150, AT2G19160, AT2G19210, AT2G19220, AT2G19240, AT2G19290, AT2G19340, AT2G19385, AT2G19420, AT2G19440, AT2G19460, AT2G19530, AT2G19540, AT2G19572, AT2G19582, AT2G19610, AT2G19630,
AT2G19650, AT2G19700, AT2G19780, AT2G19790, AT2G19796, AT2G19802, AT2G19850, AT2G19880, AT2G19920, AT2G19930, AT2G19940, AT2G20030, AT2G20060, AT2G20100, AT2G20170, AT2G20280, AT2G20320, AT2G20330, AT2G20350, AT2G20380, AT2G20440, AT2G20465, AT2G20595, AT2G20613, AT2G20625,
AT2G20723, AT2G20724, AT2G20816, AT2G20835, AT2G20870, AT2G20970, AT2G21020, AT2G21045, AT2G21080, AT2G21130, AT2G21190, AT2G21195, AT2G21210, AT2G21230, AT2G21310, AT2G21340, AT2G21420, AT2G21430, AT2G21460, AT2G21480, AT2G21510, AT2G21570, AT2G21640, AT2G21680, AT2G21720,
AT2G21905, AT2G22080, AT2G22145, AT2G22160, AT2G22180, AT2G22210, AT2G22345, AT2G22350, AT2G22420, AT2G22426, AT2G22460, AT2G22482, AT2G22520, AT2G22530, AT2G22600, AT2G22620, AT2G22650, AT2G22690, AT2G22730, AT2G22750, AT2G22760, AT2G22790, AT2G22802, AT2G22805, AT2G22807,
AT2G22900, AT2G22941, AT2G23020, AT2G23060, AT2G23070, AT2G23142, AT2G23171, AT2G23440, AT2G23450, AT2G23672, AT2G23680, AT2G23690, AT2G23700, AT2G23710, AT2G23780, AT2G23790, AT2G23834, AT2G23840, AT2G23880, AT2G23940, AT2G23950, AT2G23960, AT2G24030, AT2G24060, AT2G24110,
AT2G24140, AT2G24165, AT2G24230, AT2G24240, AT2G24255, AT2G24280, AT2G24330, AT2G24420, AT2G24440, AT2G24513, AT2G24545, AT2G24625, AT2G24700, AT2G24735, AT2G24761, AT2G24830, AT2G24880, AT2G25070, AT2G25100, AT2G25120, AT2G25150, AT2G25190, AT2G25210, AT2G25220, AT2G25280,
AT2G25305, AT2G25310, AT2G25312, AT2G25320, AT2G25350, AT2G25430, AT2G25460, AT2G25530, AT2G25565, AT2G25590, AT2G25650, AT2G25670, AT2G25690, AT2G25770, AT2G25780, AT2G25790, AT2G25910, AT2G25920, AT2G25975, AT2G26030, AT2G26050, AT2G26120, AT2G26210, AT2G26230, AT2G26267,
AT2G26270, AT2G26380, AT2G26440, AT2G26450, AT2G26511, AT2G26520, AT2G26680, AT2G26695, AT2G26730, AT2G26790, AT2G26882, AT2G26940, AT2G27130, AT2G27140, AT2G27160, AT2G27228, AT2G27240, AT2G27270, AT2G27280, AT2G27315, AT2G27320, AT2G27340, AT2G27360, AT2G27375, AT2G27402,
AT2G27440, AT2G27480, AT2G27500, AT2G27505, AT2G27520, AT2G27570, AT2G27590, AT2G27610, AT2G27650, AT2G27710, AT2G27730, AT2G27750, AT2G27770, AT2G27775, AT2G27780, AT2G27790, AT2G27850, AT2G27950, AT2G28080, AT2G28085, AT2G28105, AT2G28120, AT2G28130, AT2G28140, AT2G28150,
AT2G28270, AT2G28310, AT2G28320, AT2G28360, AT2G28390, AT2G28410, AT2G28460, AT2G28480, AT2G28510, AT2G28570, AT2G28580, AT2G28590, AT2G28600, AT2G28660, AT2G28720, AT2G28780, AT2G28790, AT2G28810, AT2G28870, AT2G28970, AT2G29010, AT2G29020, AT2G29260, AT2G29510, AT2G29590,
AT2G29660, AT2G29770, AT2G29810, AT2G29970, AT2G30020, AT2G30050, AT2G30060, AT2G30115, AT2G30160, AT2G30220, AT2G30320, AT2G30380, AT2G30450, AT2G30460, AT2G30540, AT2G30620, AT2G30650, AT2G30660, AT2G30780, AT2G30820, AT2G30840, AT2G30933, AT2G30940, AT2G30960, AT2G31050,
AT2G31080, AT2G31110, AT2G31141, AT2G31215, AT2G31271, AT2G31290, AT2G31335, AT2G31345, AT2G31390, AT2G31540, AT2G31560, AT2G31620, AT2G31625, AT2G31700, AT2G31730, AT2G31740, AT2G31800, AT2G31810, AT2G31820, AT2G31850, AT2G31930, AT2G31940, AT2G32000, AT2G32020, AT2G32110,
AT2G32190, AT2G32210, AT2G32280, AT2G32310, AT2G32415, AT2G32430, AT2G32450, AT2G32487, AT2G32520, AT2G32580, AT2G32710, AT2G32820, AT2G32850, AT2G32905, AT2G33000, AT2G33010, AT2G33090, AT2G33160, AT2G33170, AT2G33205, AT2G33255, AT2G33350, AT2G33509, AT2G33707, AT2G33720,
AT2G34020, AT2G34080, AT2G34100, AT2G34140, AT2G34150, AT2G34170, AT2G34186, AT2G34190, AT2G34200, AT2G34238, AT2G34240, AT2G34350, AT2G34360, AT2G34380, AT2G34530, AT2G34585, AT2G34670, AT2G34730, AT2G34800, AT2G34890, AT2G34950, AT2G35070, AT2G35155, AT2G35170, AT2G35345,
AT2G35360, AT2G35380, AT2G35570, AT2G35580, AT2G35730, AT2G35733, AT2G35738, AT2G35820, AT2G35850, AT2G35880, AT2G35920, AT2G36090, AT2G36140, AT2G36200, AT2G36220, AT2G36340, AT2G36350, AT2G36355, AT2G36370, AT2G36402, AT2G36410, AT2G36440, AT2G36500, AT2G36520, AT2G36570,
AT2G36670, AT2G36690, AT2G36695, AT2G36720, AT2G36724, AT2G36730, AT2G36835, AT2G36916, AT2G36950, AT2G36970, AT2G37030, AT2G37050, AT2G37070, AT2G37100, AT2G37120, AT2G37130, AT2G37160, AT2G37290, AT2G37420, AT2G37435, AT2G37470, AT2G37478, AT2G37480, AT2G37600, AT2G37670,
AT2G37750, AT2G37910, AT2G37930, AT2G37950, AT2G38010, AT2G38070, AT2G38150, AT2G38180, AT2G38260, AT2G38370, AT2G38465, AT2G38510, AT2G38550, AT2G38590, AT2G38610, AT2G38630, AT2G38820, AT2G38830, AT2G38920, AT2G38950, AT2G38970, AT2G38995, AT2G39000, AT2G39020, AT2G39130,
AT2G39170, AT2G39210, AT2G39260, AT2G39300, AT2G39420, AT2G39500, AT2G39560, AT2G39630, AT2G39650, AT2G39690, AT2G39710, AT2G39782, AT2G39795, AT2G39805, AT2G39870, AT2G39980, AT2G40004, AT2G40020, AT2G40050, AT2G40081, AT2G40116, AT2G40120, AT2G40130, AT2G40200, AT2G40233,
AT2G40240, AT2G40290, AT2G40390, AT2G40400, AT2G40420, AT2G40430, AT2G40480, AT2G40500, AT2G40520, AT2G40620, AT2G40630, AT2G40640, AT2G40660, AT2G40710, AT2G40770, AT2G40820, AT2G40910, AT2G40990, AT2G40995, AT2G41130, AT2G41170, AT2G41250, AT2G41330, AT2G41380, AT2G41450,
AT2G41480, AT2G41550, AT2G41590, AT2G41710, AT2G41745, AT2G41800, AT2G41820, AT2G41830, AT2G41835, AT2G41890, AT2G41905, AT2G41960, AT2G42030, AT2G42100, AT2G42140, AT2G42170, AT2G42300, AT2G42320, AT2G42360, AT2G42450, AT2G42460, AT2G42480, AT2G42550, AT2G42640, AT2G42700,
AT2G42730, AT2G42835, AT2G42860, AT2G42900, AT2G42960, AT2G42970, AT2G42990, AT2G43120, AT2G43140, AT2G43141, AT2G43150, AT2G43160, AT2G43240, AT2G43300, AT2G43320, AT2G43340, AT2G43445, AT2G43465, AT2G43500, AT2G43700, AT2G43795, AT2G43800, AT2G43865, AT2G43871, AT2G43880,
AT2G43945, AT2G44000, AT2G44040, AT2G44070, AT2G44130, AT2G44200, AT2G44210, AT2G44240, AT2G44280, AT2G44304, AT2G44430, AT2G44530, AT2G44600, AT2G44660, AT2G44670, AT2G44760, AT2G44820, AT2G44830, AT2G44920, AT2G44930, AT2G44940, AT2G45220, AT2G45300, AT2G45340, AT2G45460,
AT2G45500, AT2G45530, AT2G45540, AT2G45590, AT2G45670, AT2G45820, AT2G45850, AT2G45940, AT2G46100, AT2G46200, AT2G46250, AT2G46380, AT2G46455, AT2G46535, AT2G46580, AT2G46600, AT2G46630, AT2G46670, AT2G46690, AT2G46780, AT2G46890, AT2G46900, AT2G46930, AT2G46940, AT2G47010,
AT2G47020, AT2G47120, AT2G47250, AT2G47390, AT2G47440, AT2G47500, AT2G47560, AT2G47670, AT2G47740, AT2G47780, AT2G47890, AT2G47960, AT2G48020, AT2G48030, AT2G48160, AT3G01175, AT3G01310, AT3G01350, AT3G01430, AT3G01472, AT3G01690, AT3G01710, AT3G01750, AT3G01790, AT3G01860,
AT3G01961, AT3G01980, AT3G02010, AT3G02070, AT3G02080, AT3G02120, AT3G02242, AT3G02250, AT3G02290, AT3G02300, AT3G02360, AT3G02370, AT3G02490, AT3G02610, AT3G02620, AT3G02630, AT3G02640, AT3G02690, AT3G02700, AT3G02770, AT3G02880, AT3G02910, AT3G03000, AT3G03020, AT3G03150,
AT3G03240, AT3G03270, AT3G03290, AT3G03341, AT3G03440, AT3G03460, AT3G03510, AT3G03550, AT3G03560, AT3G03580, AT3G03700, AT3G03726, AT3G03770, AT3G03776, AT3G03880, AT3G03920, AT3G03940, AT3G04000, AT3G04020, AT3G04300, AT3G04330, AT3G04470, AT3G04490, AT3G04500, AT3G04545,
AT3G04550, AT3G04590, AT3G04600, AT3G04721, AT3G04840, AT3G04850, AT3G04855, AT3G04903, AT3G04960, AT3G04970, AT3G04990, AT3G05050, AT3G05155, AT3G05170, AT3G05220, AT3G05230, AT3G05260, AT3G05327, AT3G05340, AT3G05345, AT3G05415, AT3G05540, AT3G05570, AT3G05600, AT3G05620,
AT3G05640, AT3G05675, AT3G05725, AT3G05770, AT3G05858, AT3G05900, AT3G05936, AT3G05937, AT3G05980, AT3G05990, AT3G06035, AT3G06070, AT3G06090, AT3G06145, AT3G06160, AT3G06180, AT3G06270, AT3G06330, AT3G06340, AT3G06390, AT3G06410, AT3G06435, AT3G06450, AT3G06520, AT3G06590,
AT3G06610, AT3G06620, AT3G06760, AT3G06770, AT3G06778, AT3G06840, AT3G06920, AT3G06962, AT3G07010, AT3G07090, AT3G07110, AT3G07150, AT3G07180, AT3G07190, AT3G07210, AT3G07250, AT3G07260, AT3G07270, AT3G07274, AT3G07290, AT3G07300, AT3G07310, AT3G07320, AT3G07380, AT3G07450,
AT3G07500, AT3G07510, AT3G07540, AT3G07568, AT3G07690, AT3G07720, AT3G07790, AT3G07890, AT3G07920, AT3G07950, AT3G08030, AT3G08600, AT3G08610, AT3G08620, AT3G08660, AT3G08670, AT3G08762, AT3G08810, AT3G08980, AT3G09032, AT3G09080, AT3G09085, AT3G09375, AT3G09380, AT3G09440,
AT3G09505, AT3G09630, AT3G09830, AT3G09850, AT3G09970, AT3G09980, AT3G09990, AT3G10015, AT3G10035, AT3G10130, AT3G10180, AT3G10190, AT3G10260, AT3G10330, AT3G10350, AT3G10580, AT3G10610, AT3G10760, AT3G10880, AT3G10915, AT3G10930, AT3G10970, AT3G11130, AT3G11230, AT3G11250,
AT3G11280, AT3G11310, AT3G11385, AT3G11390, AT3G11402, AT3G11420, AT3G11500, AT3G11560, AT3G11580, AT3G11600, AT3G11690, AT3G11740, AT3G11773, AT3G11860, AT3G11880, AT3G11960, AT3G11964, AT3G12010, AT3G12012, AT3G12020, AT3G12180, AT3G12210, AT3G12320, AT3G12430, AT3G12545,
AT3G12730, AT3G12760, AT3G12835, AT3G12840, AT3G12850, AT3G12870, AT3G12900, AT3G12910, AT3G12915, AT3G12965, AT3G12981, AT3G13000, AT3G13010, AT3G13020, AT3G13030, AT3G13062, AT3G13120, AT3G13130, AT3G13190, AT3G13225, AT3G13250, AT3G13310, AT3G13350, AT3G13480, AT3G13500,
AT3G13560, AT3G13594, AT3G13610, AT3G13630, AT3G13650, AT3G13670, AT3G13740, AT3G13770, AT3G13800, AT3G13820, AT3G13898, AT3G13980, AT3G13990, AT3G14100, AT3G14120, AT3G14170, AT3G14172, AT3G14200, AT3G14205, AT3G14240, AT3G14260, AT3G14395, AT3G14430, AT3G14431, AT3G14517,
AT3G14580, AT3G14730, AT3G14780, AT3G14820, AT3G14830, AT3G14840, AT3G14860, AT3G14870, AT3G14890, AT3G14920, AT3G14970, AT3G15010, AT3G15040, AT3G15090, AT3G15120, AT3G15250, AT3G15260, AT3G15300, AT3G15357, AT3G15380, AT3G15420, AT3G15430, AT3G15480, AT3G15518, AT3G15578,
AT3G15604, AT3G15630, AT3G15650, AT3G15670, AT3G15690, AT3G15740, AT3G15800, AT3G15830, AT3G15980, AT3G16010, AT3G16020, AT3G16060, AT3G16070, AT3G16120, AT3G16180, AT3G16190, AT3G16220, AT3G16230, AT3G16270, AT3G16280, AT3G16330, AT3G16350, AT3G16560, AT3G16660, AT3G16780,
AT3G16800, AT3G16840, AT3G16851, AT3G16880, AT3G17080, AT3G17100, AT3G17110, AT3G17120, AT3G17190, AT3G17261, AT3G17270, AT3G17290, AT3G17340, AT3G17350, AT3G17365, AT3G17380, AT3G17400, AT3G17490, AT3G17500, AT3G17560, AT3G17580, AT3G17750, AT3G17800, AT3G17830, AT3G17845,
AT3G17850, AT3G17900, AT3G17920, AT3G17950, AT3G18050, AT3G18280, AT3G18430, AT3G18450, AT3G18470, AT3G18500, AT3G18640, AT3G18700, AT3G18773, AT3G18777, AT3G18779, AT3G18870, AT3G18940, AT3G18950, AT3G19035, AT3G19055, AT3G19085, AT3G19100, AT3G19230, AT3G19274, AT3G19300,
AT3G19320, AT3G19330, AT3G19340, AT3G19390, AT3G19460, AT3G19550, AT3G19560, AT3G19850, AT3G19880, AT3G19890, AT3G19895, AT3G20015, AT3G20200, AT3G20220, AT3G20260, AT3G20380, AT3G20541, AT3G20557, AT3G20610, AT3G20640, AT3G20650, AT3G20705, AT3G20730, AT3G20760, AT3G20790,
AT3G20800, AT3G20898, AT3G20966, AT3G21040, AT3G21080, AT3G21100, AT3G21290, AT3G21295, AT3G21320, AT3G21330, AT3G21338, AT3G21410, AT3G21460, AT3G21480, AT3G21481, AT3G21570, AT3G21600, AT3G21610, AT3G21620, AT3G21670, AT3G21680, AT3G21690, AT3G21710, AT3G21950, AT3G22022,
AT3G22040, AT3G22072, AT3G22100, AT3G22133, AT3G22160, AT3G22240, AT3G22270, AT3G22290, AT3G22410, AT3G22415, AT3G22421, AT3G22470, AT3G22520, AT3G22530, AT3G22540, AT3G22550, AT3G22580, AT3G22620, AT3G22723, AT3G22810, AT3G22910, AT3G22940, AT3G22968, AT3G22970, AT3G23040,
AT3G23060, AT3G23080, AT3G23160, AT3G23170, AT3G23175, AT3G23190, AT3G23200, AT3G23245, AT3G23300, AT3G23420, AT3G23470, AT3G23530, AT3G23600, AT3G23605, AT3G23620, AT3G23633, AT3G23700, AT3G23740, AT3G23760, AT3G23860, AT3G23930, AT3G23960, AT3G23970, AT3G24110, AT3G24130,
AT3G24150, AT3G24180, AT3G24250, AT3G24360, AT3G24420, AT3G24460, AT3G24465, AT3G24480, AT3G24490, AT3G24517, AT3G24518, AT3G24600, AT3G24610, AT3G24615, AT3G24700, AT3G24710, AT3G24740, AT3G24750, AT3G24760, AT3G24780, AT3G24840, AT3G24929, AT3G25014, AT3G25030, AT3G25090,
AT3G25130, AT3G25190, AT3G25200, AT3G25233, AT3G25400, AT3G25470, AT3G25495, AT3G25510, AT3G25570, AT3G25597, AT3G25610, AT3G25630, AT3G25640, AT3G25670, AT3G25700, AT3G25720, AT3G25725, AT3G25727, AT3G25795, AT3G25840, AT3G25850, AT3G25910, AT3G25990, AT3G26040, AT3G26140,
AT3G26147, AT3G26380, AT3G26430, AT3G26440, AT3G26470, AT3G26490, AT3G26511, AT3G26539, AT3G26550, AT3G26590, AT3G26610, AT3G26742, AT3G26747, AT3G26750, AT3G26820, AT3G26880, AT3G26890, AT3G26910, AT3G27027, AT3G27040, AT3G27050, AT3G27150, AT3G27210, AT3G27220, AT3G27240,
AT3G27250, AT3G27320, AT3G27325, AT3G27330, AT3G27340, AT3G27360, AT3G27390, AT3G27400, AT3G27470, AT3G27540, AT3G27610, AT3G27700, AT3G27809, AT3G27825, AT3G27883, AT3G27886, AT3G28010, AT3G28155, AT3G28157, AT3G28260, AT3G28295, AT3G28310, AT3G28330, AT3G28370, AT3G28400,
AT3G28430, AT3G28540, AT3G28550, AT3G28580, AT3G28600, AT3G28610, AT3G28611, AT3G28620, AT3G28650, AT3G28690, AT3G28695, AT3G28700, AT3G28715, AT3G28770, AT3G28780, AT3G28820, AT3G28830, AT3G28840, AT3G28850, AT3G28855, AT3G28915, AT3G28918, AT3G28925, AT3G28956, AT3G28980,
AT3G28985, AT3G29034, AT3G29036, AT3G29075, AT3G29077, AT3G29078, AT3G29080, AT3G29105, AT3G29110, AT3G29120, AT3G29130, AT3G29152, AT3G29153, AT3G29170, AT3G29220, AT3G29255, AT3G29260, AT3G29265, AT3G29270, AT3G29280, AT3G29300, AT3G29431, AT3G29515, AT3G29520, AT3G29595,
AT3G29618, AT3G29620, AT3G29633, AT3G29634, AT3G29680, AT3G29690, AT3G29760, AT3G29769, AT3G29772, AT3G29773, AT3G29774, AT3G29775, AT3G29791, AT3G29792, AT3G29797, AT3G29830, AT3G30170, AT3G30187, AT3G30211, AT3G30212, AT3G30214, AT3G30220, AT3G30230, AT3G30250, AT3G30335,
AT3G30345, AT3G30390, AT3G30391, AT3G30393, AT3G30416, AT3G30510, AT3G30520, AT3G30570, AT3G30640, AT3G30685, AT3G30700, AT3G30705, AT3G30708, AT3G30718, AT3G30719, AT3G30737, AT3G30819, AT3G30841, AT3G30867, AT3G30885, AT3G31310, AT3G31320, AT3G31360, AT3G31365, AT3G31367,
AT3G31370, AT3G31420, AT3G31440, AT3G31450, AT3G31910, AT3G31915, AT3G32023, AT3G32031, AT3G32036, AT3G32047, AT3G32115, AT3G32130, AT3G32160, AT3G32180, AT3G32360, AT3G32445, AT3G32475, AT3G32894, AT3G32902, AT3G32917, AT3G32925, AT3G32980, AT3G33055, AT3G33058, AT3G33080,
AT3G33151, AT3G33163, AT3G33172, AT3G33565, AT3G33572, AT3G41761, AT3G41762, AT3G41768, AT3G41979, AT3G42220, AT3G42251, AT3G42320, AT3G42390, AT3G42542, AT3G42545, AT3G42550, AT3G42553, AT3G42570, AT3G42590, AT3G42656, AT3G42660, AT3G42700, AT3G42712, AT3G42713, AT3G42717,
AT3G42791, AT3G42792, AT3G42796, AT3G42806, AT3G42810, AT3G42830, AT3G42850, AT3G42940, AT3G42970, AT3G43095, AT3G43123, AT3G43150, AT3G43170, AT3G43250, AT3G43270, AT3G43315, AT3G43352, AT3G43358, AT3G43402, AT3G43425, AT3G43431, AT3G43436, AT3G43442, AT3G43450, AT3G43490,
AT3G43500, AT3G43521, AT3G43571, AT3G43573, AT3G43575, AT3G43610, AT3G43620, AT3G43623, AT3G43635, AT3G43722, AT3G43740, AT3G43750, AT3G43880, AT3G43900, AT3G43960, AT3G43990, AT3G44000, AT3G44050, AT3G44070, AT3G44093, AT3G44160, AT3G44171, AT3G44220, AT3G44230, AT3G44235,
AT3G44245, AT3G44274, AT3G44370, AT3G44390, AT3G44410, AT3G44510, AT3G44605, AT3G44610, AT3G44640, AT3G44704, AT3G44710, AT3G44716, AT3G44717, AT3G44755, AT3G44780, AT3G44783, AT3G44800, AT3G44810, AT3G44820, AT3G44830, AT3G44935, AT3G44940, AT3G44950, AT3G44955, AT3G44960,
AT3G44980, AT3G45070, AT3G45080, AT3G45093, AT3G45095, AT3G45120, AT3G45160, AT3G45210, AT3G45230, AT3G45248, AT3G45256, AT3G45275, AT3G45285, AT3G45390, AT3G45400, AT3G45490, AT3G45525, AT3G45540, AT3G45550, AT3G45630, AT3G45720, AT3G45730, AT3G45750, AT3G45755, AT3G45775,
AT3G45810, AT3G45820, AT3G45851, AT3G46086, AT3G46110, AT3G46190, AT3G46240, AT3G46270, AT3G46300, AT3G46320, AT3G46340, AT3G46384, AT3G46720, AT3G46810, AT3G46875, AT3G47021, AT3G47030, AT3G47070, AT3G47120, AT3G47130, AT3G47140, AT3G47200, AT3G47210, AT3G47342, AT3G47370,
AT3G47400, AT3G47490, AT3G47510, AT3G47530, AT3G47590, AT3G47610, AT3G47630, AT3G47800, AT3G47890, AT3G47910, AT3G48060, AT3G48180, AT3G48185, AT3G48195, AT3G48235, AT3G48344, AT3G48380, AT3G48420, AT3G48440, AT3G48480, AT3G48510, AT3G48515, AT3G48550, AT3G48710, AT3G48840,
AT3G48900, AT3G48980, AT3G49040, AT3G49060, AT3G49100, AT3G49140, AT3G49142, AT3G49210, AT3G49220, AT3G49230, AT3G49300, AT3G49400, AT3G49540, AT3G49551, AT3G49610, AT3G49650, AT3G49720, AT3G49725, AT3G49790, AT3G49810, AT3G49820, AT3G49930, AT3G49950, AT3G49960, AT3G50010,
AT3G50020, AT3G50040, AT3G50123, AT3G50130, AT3G50301, AT3G50337, AT3G50350, AT3G50376, AT3G50380, AT3G50520, AT3G50560, AT3G50610, AT3G50620, AT3G50640, AT3G50651, AT3G50730, AT3G50755, AT3G50780, AT3G50800, AT3G50808, AT3G50810, AT3G50940, AT3G51057, AT3G51070, AT3G51075,
AT3G51130, AT3G51140, AT3G51190, AT3G51230, AT3G51290, AT3G51340, AT3G51370, AT3G51470, AT3G51620, AT3G51632, AT3G51710, AT3G51720, AT3G51750, AT3G51870, AT3G51950, AT3G51980, AT3G52055, AT3G52130, AT3G52240, AT3G52260, AT3G52360, AT3G52440, AT3G52470, AT3G52480, AT3G52490,
AT3G52500, AT3G52520, AT3G52561, AT3G52580, AT3G52640, AT3G52660, AT3G52710, AT3G52748, AT3G52870, AT3G52900, AT3G52920, AT3G53010, AT3G53170, AT3G53190, AT3G53320, AT3G53490, AT3G53550, AT3G53560, AT3G53600, AT3G53611, AT3G53690, AT3G53820, AT3G53890, AT3G53950, AT3G54040,
AT3G54070, AT3G54080, AT3G54120, AT3G54200, AT3G54270, AT3G54290, AT3G54360, AT3G54390, AT3G54410, AT3G54440, AT3G54520, AT3G54550, AT3G54570, AT3G54630, AT3G54680, AT3G54750, AT3G54760, AT3G54780, AT3G54790, AT3G54940, AT3G55230, AT3G55240, AT3G55420, AT3G55430, AT3G55470,
AT3G55566, AT3G55677, AT3G55840, AT3G55860, AT3G55870, AT3G55930, AT3G55940, AT3G55960, AT3G56050, AT3G56230, AT3G56250, AT3G56275, AT3G56277, AT3G56430, AT3G56480, AT3G56510, AT3G56580, AT3G56590, AT3G56760, AT3G56810, AT3G56870, AT3G56880, AT3G56890, AT3G56920, AT3G56930,
AT3G57000, AT3G57010, AT3G57120, AT3G57200, AT3G57210, AT3G57250, AT3G57280, AT3G57310, AT3G57340, AT3G57400, AT3G57450, AT3G57470, AT3G57500, AT3G57590, AT3G57600, AT3G57640, AT3G57680, AT3G57710, AT3G57785, AT3G57800, AT3G57880, AT3G57930, AT3G57940, AT3G57950, AT3G57958,
AT3G57990, AT3G58000, AT3G58050, AT3G58080, AT3G58140, AT3G58210, AT3G58310, AT3G58330, AT3G58420, AT3G58470, AT3G58610, AT3G58690, AT3G58720, AT3G58730, AT3G58760, AT3G58770, AT3G58877, AT3G58880, AT3G58920, AT3G59040, AT3G59068, AT3G59070, AT3G59110, AT3G59150, AT3G59170,
AT3G59190, AT3G59210, AT3G59230, AT3G59260, AT3G59310, AT3G59340, AT3G59350, AT3G59430, AT3G59440, AT3G59460, AT3G59510, AT3G59540, AT3G59570, AT3G59580, AT3G59620, AT3G59660, AT3G59670, AT3G59695, AT3G59720, AT3G59740, AT3G59765, AT3G59800, AT3G59850, AT3G59980, AT3G60110,
AT3G60170, AT3G60200, AT3G60238, AT3G60310, AT3G60320, AT3G60450, AT3G60490, AT3G60510, AT3G60580, AT3G60670, AT3G60680, AT3G60690, AT3G60800, AT3G60810, AT3G60850, AT3G60860, AT3G60910, AT3G60920, AT3G61020, AT3G61090, AT3G61111, AT3G61113, AT3G61160, AT3G61200, AT3G61310,
AT3G61330, AT3G61389, AT3G61390, AT3G61410, AT3G61490, AT3G61610, AT3G61660, AT3G61670, AT3G61700, AT3G61790, AT3G61820, AT3G61898, AT3G61900, AT3G61947, AT3G62010, AT3G62040, AT3G62050, AT3G62060, AT3G62070, AT3G62200, AT3G62260, AT3G62270, AT3G62422, AT3G62460, AT3G62490,
AT3G62560, AT3G62820, AT3G62890, AT3G62900, AT3G62920, AT3G62930, AT3G62970, AT3G63006, AT3G63020, AT3G63070, AT3G63233, AT3G63240, AT3G63320, AT3G63340, AT3G63380, AT3G63445, AT3G63460, AT3G66654, AT4G00070, AT4G00130, AT4G00270, AT4G00305, AT4G00320, AT4G00350, AT4G00530,
AT4G00560, AT4G00600, AT4G00780, AT4G00840, AT4G00880, AT4G00890, AT4G00893, AT4G00910, AT4G00920, AT4G00940, AT4G00975, AT4G01000, AT4G01020, AT4G01130, AT4G01180, AT4G01290, AT4G01330, AT4G01410, AT4G01455, AT4G01460, AT4G01490, AT4G01516, AT4G01590, AT4G01671, AT4G01780,
AT4G01895, AT4G01897, AT4G01960, AT4G01975, AT4G01990, AT4G02010, AT4G02055, AT4G02100, AT4G02120, AT4G02200, AT4G02340, AT4G02370, AT4G02425, AT4G02450, AT4G02465, AT4G02480, AT4G02655, AT4G02660, AT4G02690, AT4G02733, AT4G02760, AT4G02800, AT4G02860, AT4G02910, AT4G02920,
AT4G02930, AT4G02940, AT4G03010, AT4G03030, AT4G03063, AT4G03120, AT4G03140, AT4G03180, AT4G03200, AT4G03230, AT4G03260, AT4G03364, AT4G03460, AT4G03490, AT4G03565, AT4G03566, AT4G03635, AT4G03695, AT4G03732, AT4G03813, AT4G03816, AT4G03823, AT4G03824, AT4G03913, AT4G03920,
AT4G03923, AT4G04000, AT4G04200, AT4G04260, AT4G04340, AT4G04375, AT4G04390, AT4G04405, AT4G04423, AT4G04525, AT4G04601, AT4G04632, AT4G04655, AT4G04670, AT4G04680, AT4G04730, AT4G04745, AT4G04925, AT4G04960, AT4G04972, AT4G05060, AT4G05160, AT4G05220, AT4G05270, AT4G05497,
AT4G05500, AT4G05590, AT4G05595, AT4G06474, AT4G06477, AT4G06489, AT4G06491, AT4G06508, AT4G06525, AT4G06529, AT4G06537, AT4G06538, AT4G06548, AT4G06556, AT4G06557, AT4G06583, AT4G06595, AT4G06598, AT4G06609, AT4G06612, AT4G06636, AT4G06641, AT4G06646, AT4G06658, AT4G06688,
AT4G06700, AT4G06702, AT4G06708, AT4G06710, AT4G06718, AT4G07031, AT4G07330, AT4G07460, AT4G07470, AT4G07540, AT4G07583, AT4G07662, AT4G07666, AT4G07696, AT4G07720, AT4G07770, AT4G07786, AT4G07800, AT4G07825, AT4G07915, AT4G07932, AT4G07940, AT4G07965, AT4G07967, AT4G08032,
AT4G08033, AT4G08039, AT4G08053, AT4G08056, AT4G08071, AT4G08072, AT4G08090, AT4G08092, AT4G08098, AT4G08107, AT4G08140, AT4G08151, AT4G08176, AT4G08190, AT4G08230, AT4G08262, AT4G08275, AT4G08280, AT4G08395, AT4G08455, AT4G08460, AT4G08540, AT4G08570, AT4G08593, AT4G08630,
AT4G08640, AT4G08645, AT4G08650, AT4G08691, AT4G08695, AT4G08760, AT4G08765, AT4G08820, AT4G08860, AT4G08868, AT4G08872, AT4G08910, AT4G08967, AT4G08990, AT4G09040, AT4G09070, AT4G09160, AT4G09300, AT4G09360, AT4G09462, AT4G09500, AT4G09587, AT4G09660, AT4G09690, AT4G09700,
AT4G09750, AT4G09770, AT4G09790, AT4G09880, AT4G09890, AT4G09950, AT4G09965, AT4G10030, AT4G10060, AT4G10201, AT4G10370, AT4G10390, AT4G10414, AT4G10440, AT4G10480, AT4G10490, AT4G10500, AT4G10520, AT4G10530, AT4G10550, AT4G10613, AT4G10650, AT4G10655, AT4G10695, AT4G10790

Transcription factor: DOF1 (AT1G51700)
